Hypothalamus
Homo sapiens, Enrichr library Human Gene Atlas

Set type: genes expressed above or below average in a tissue or tissue sample
Resource: http://biogps.org/downloads/

Genes (97):
CNDP1, ZDHHC11, SRCIN1, TTLL7, LPAR1, UCHL1, C12orf76, SCOC, COPG2IT1, SCG2, CD99L2, TMEM255A, PRRG1, PNMA8A, GPR37, HCRT, SLC1A4, FAM229B, CALY, ASPA, OLIG2, SPOCK3, SLC6A3, MAGEL2, OXT,
GAREM2, PLLP, DNM3, OPALIN, MYRF, GAD1, PHLDB1, TMEM144, INPP5F, SH3GL3, CRYZL1, ASIC1, CAPN3, MAP4K4, ZFYVE16, PMCH, OMG, NFASC, TCEAL3, SLC44A1, SLC17A6, SLC25A14, PEG3, RBM4B, NACAD,
MOG, MAOB, NHLH2, NTSR2, PTK2, QDPR, NTS, ATG4C, B3GNT1, TRIL, ENDOD1, BCAS1, DNER, TRH, DTNA, SNRPN, NSG2, SLC5A11, DIRAS3, IL17D, RADX, AVP, CALB2, SUPT7L, CARTPT,
PAQR6, NRSN1, SIAE, ASB1, NIPAL4, SYNGR3, SLC9A6, PMCHL1, MTMR2, SHTN1, SEPTIN4, MRFAP1, LRIG1, BAIAP3, CRHBP, PSD2, HDC, MUM1, ZCCHC12, ENPP2, KIAA0930, VAT1L
